Organism: Homo sapiens
Source: Harmonizome dataset DISEASES Text-mining Gene-Disease Association Evidence Scores 2025
Set type: disease
Association: gene-disease associations from automated text-mining of biomedical literature
Measurement: association by text-mining

Genes (742):
EWSR1, IDH1, IDH2, NR4A3, EXT1, EXT2, CD99, CLSTN2, CD99L2, NCOA2, SMARCB1, TP53, ACAN, HEY1, COL2A1, SOX9, TAF15, IHH, SSX2, MYOG, MDM2, CD34, MMP13, KIT, CDKN2A,
MTOR, FUS, PIK3CA, AKT1, CDK4, BCL2, PTHLH, PIK3CG, MYOD1, PIK3CB, PIK3CD, IRF2BP2, CCNB3, MYC, HIF1A, CSAG1, SYP, CTNNB1, RUNX2, PDGFRA, ZNF444, SATB2, SSX1, PAX3, ENO2,
NKX2-2, EGFR, SRC, CD274, FGF2, TLE1, PTH1R, TCF12, TGFB1, GLI1, PTCH1, NFATC2, KRT7, CDX1, CALD1, MMP2, COL10A1, ERBB2, WT1, PDGFRB, CCN2, PTEN, CCND1, CCN6, MMP9,
CNMD, SOX10, PECAM1, H3-3B, IGF1R, MMP1, CCN3, TNFSF11, GAPDH, FH, ATRX, H3-3A, EZH2, NF1, NAPRT, DUX4, CASP3, CD44, ETV4, CDH1, TERT, TET2, FGFR3, MMP3, ACTB,
D2HGDH, GLI2, PXDN, ETV1, NAB2, BRAF, PXDNL, KDR, BCL2L1, NCAM1, USP6, STAT3, CCN4, PARP1, VGLL2, TFE3, CD68, FN1, FGF13, STAT6, ALK, FOXO1, SPARC, KRAS, PATZ1,
CXCR4, BMP2, CREB3L2, SMARCA4, KRT5, PAX7, SS18, CCN1, SHH, GFAP, EGF, EXTL1, FGF18, FGFR1, JUN, L2HGDH, EPAS1, CTAG1B, SMO, FGF3, NUTM1, IGF1, ESR1, HDAC9, BGLAP,
CAMTA1, FOS, FGF9, ADAMTS3, SSX2B, KRT20, GNAS, H3C12, FGF17, RET, FAM20B, FGF8, MAPK3, BAX, CREB1, COMP, SOX6, CD8A, ASPSCR1, CSPG4, LDHA, SPP1, FGF4, SNAI1, NTRK1,
FGF6, FGF5, FGF10, CREB3L1, KRT8, COL1A1, IL1B, FGF20, FGF22, FGF16, FGF7, ADAMTS4, ADAMTS5, ANO1, MUC4, BIRC5, TNFRSF10B, POU5F1, NAMPT, MET, BRCA1, ALB, CXCL12, IL6, KRT19,
MME, SOX2, NTRK3, PIK3C3, ATM, H3-5, TFG, PLAG1, NKX3-1, CSAG3, HMGA2, SOX5, IBSP, FLT4, PTPRC, VEGFC, H3C13, CDH2, TBXT, NRAS, H3-4, TNF, CCN5, PRAME, DNMT1,
ETV6, FLT1, WWTR1, SSX4, SP7, PAX8, GLI3, SSX4B, PGR, CTLA4, SUFU, GLS, ARID1A, ANXA5, BMP7, AURKA, CEACAM5, FGFR2, CTSK, IGF2, YEATS2, PCNA, ATF1, CD4, FLI1,
EXTL2, SNAI2, CDK6, NOTCH1, MYCN, PDPN, PROM1, SUZ12, RGS16, TET1, TBX3, ABL1, COL9A1, ZC3H7B, CSF1R, MMP14, PDCD1, MTAP, CDKN2B, DICER1, DKK1, PLGLB1, CALB2, RB1, GSK3B,
MGMT, GATA3, HSP90AB1, GLS2, PDGFB, MIA, SLC2A1, NANOG, MCL1, BGN, HSP90AA1, TNFRSF11B, ZEB1, HRAS, TNFRSF10A, PTH, BCAT1, CXCL8, INS, KDM4A, SIRT1, BMP4, SDHC, PTPN11, BRD4,
CD163, XIAP, SDHB, RPS6KB1, TIMP1, BRCA2, KDM1A, CHGA, FGF1, FLT3, PBRM1, CDKN1A, SMARCA2, PBX1, HAS2, EXTL3, HSPG2, CCL5, KDM4C, TEAD1, PTGS2, TGFB3, CASP9, NF2, DCN,
TFCP2, MMP7, INSM1, SMAD3, NCOA1, CYCS, BECN1, FRS2, PPARG, CCK, PTK2, ROS1, NFKB1, MAP2K1, CD24, PKM, SETD2, HDAC4, TIMP2, YAP1, MB, SDHA, CHEK2, AFP, IFNG,
CSF1, CASP8, MCM6, PLAU, TNFSF10, MAGEA4, DNMT3A, CDK2, ABCB1, ATG12, POSTN, TP63, NKX3-2, OSM, EPYC, PDCD1LG2, SALL4, EIF2AK3, NPM1, RHOA, RUNX3, WIF1, ZC3H7A, FGF23, FOSB,
SERPINE1, WNT3A, HDAC6, VTN, ENG, TCHP, MSANTD3, CCL2, SOX4, IGFBP3, E2F1, HNF4A, PHGDH, EGLN1, STAT1, CHAD, EZR, TGFB2, SMAD4, IL2, ACP5, SERPINA3, KRT18, CDX2, FLII,
TIMP3, HEATR3, SRY, KLF17, KDM4B, EP300, B3GAT1, IFT88, FMOD, PDCD5, AR, NTRK2, IL1A, MLH1, ACVR2A, EPHA2, PBX3, SMAD2, CDH17, VHL, MITF, STK11, SULF1, CSAG2, THY1,
MED12, ADHFE1, CHST11, DNTT, NUTM2A, HGF, GPC3, POTEF, GAGE13, ALDH1A1, NFATC1, CTAG2, BMI1, BCL2L11, CCNB1, FGFR4, IL11, STAG2, WRN, COMMD3-BMI1, CCNL2, CHEK1, SOST, KLF4, FRZB,
LOX, TWIST1, BANF1, CRP, CDH11, SDHD, HDAC1, OSR2, ILK, TRPS1, ALPL, MAML3, ACLY, WNT1, IDH3A, IDH3G, PRKCA, ETV5, KAT6A, CDK1, COL11A1, HAPLN1, TSC2, AURKB, MMUT,
RECQL4, ZNF384, PTCH2, CCR5, CA9, COL18A1, VIM, CTSS, FBXW7, GDF5, H2BC21, CDC42, NGFR, JAK2, LEF1, RARA, HAVCR2, ICAM1, ABCG2, PLK1, HOXA9, RAD51, IDH3B, LAG3, ALKBH1,
NID1, NKX2-1, FOXP3, AGO2, LRP6, NFKBIA, NAPSA, TNFRSF8, HEY2, SDC1, BMP6, YWHAE, ZNF687, ARID1B, KDM6B, IDO1, KDM6A, NGF, NES, NR4A2, MAPK8, DHX9, PRMT1, AHCY, THBS1,
HSPA4, RETN, DHH, MEN1, RETNLB, GLUD2, HSPA8, CD276, FOXO3, SQSTM1, XYLT1, CCNA2, CREBBP, SP3, H2AX, H2AC20, H2AC18, ACKR3, ADIPOQ, CD47, SIX1, H3C6, ADAMTSL1, WNT5A, JAZF1,
ARNT, OST4, LUM, LRP5, HS3ST3A1, GID4, DNMT3B, GRID2IP, MATN3, IL10, AREG, ITM2B, MAGEA1, OLIG2, PDGFA, KDM2A, CDKN1B, AXL, MYB, BCAT2, TEK, CD1E, CSF2, MSH2, EIF4EBP1,
P3H2, MAGEA3, GTF2I, VEGFD, MATN1, MAPK1, ETS1, FASN, P4HA1, SUCO, ALCAM, COL1A2, GPT, ERBB4, CEMIP, JAG1, ALX1, SMARCC1, CD1B, RAB6C, DDX10, DAAM2, MSH6, RUNX1, MEIS1,
TYR, ITGB1, CD1A, HHIP, ABCC1, DAXX, MAP3K5, CEBPA, FASLG, PLAUR, SDHAF2, CCNA1, FOXM1, PRKDC, GLUD1, ELN, TBP, SLC1A5, CPSF6, NOG, PARVB, KLK3, EPCAM, ATG5, MYH14,
POMC, TGFA, RARG, PRMT5, SULF2, SIRT5, TET3, TIE1, ACVR1, CAV1, ERBB3, BCL2L2, HS6ST2, S100A4, FANCA, CTSB, PMAIP1, ZNF264, NDST4, ITGAV, LEP, PMS2, SERPINB5, HK2, MRTFB,
PLG, CD1C, CCR7, CSF3, FCGR1A, ARHGAP23, CD1D, KMT2A, PGM1, BMPR2, COL27A1, HDAC2, ACSS2, NSD3, LGALS3, HSPA5, VWF, NR4A1, CCND3, SMARCA5, EHMT2, TGFBR2, GPR108, HS2ST1, FSCN1,
COL11A2, PARVA, AKT2, EDN1, LATS1, MUC1, WEE1, CHUK, PIP, KAT2B, RELA, CD19, SMAD5, CCND2, ZEB2, VGLL3, VCAM1, APAF1, ADGRG2, MMP12, KDM2B, FMNL1, CCNE1, RICTOR, SRCIN1,
DOT1L, PRKACB, PIK3R1, AMACR, PDK1, KMT2D, ADAMTS2, MDH2, GLB1, EGR1, CD80, PAPSS2, SLC16A4, CD248, MAP1LC3B, NOTCH2, ALKBH2, NDST1, PHF1, SIRPA, FOSL2, HSP90B1, ERG, CHST13, TP53BP1,
SST, DIAPH2, FUT4, DDIT3, STAT5B, COL6A3, BDNF, POLE, DROSHA, VCAN, NFIB, HIF1AN, FMNL2, FHOD1, NCOA3, CD79A, BNIP3

Gene set: Chondrosarcoma
A slowly growing malignant neoplasm derived from cartilage cells, occurring most frequently in pelvic bones or near the ends of long bones, in middle-aged and old people. Most chondrosarcomas arise de novo, but some may develop in a preexisting benign cartilaginous lesion or in patients with ENCHONDROMATOSIS. (Stedman, 25th ed). A malignant mesenchymal tumor arising from cartilage-forming tissues involving the bones. It affects middle-aged to elderly adults, and the pelvic bones, ribs, shoulder girdle, and long bones are the most common sites of involvement. Most chondrosarcomas arise de novo, but some may develop in a preexisting benign cartilaginous lesion. (Experimental Factor Ontology, EFO_0000333)
